# RNA interference (GO:0016246)

Organism: Caenorhabditis elegans
Source: WormEnrichr library GO Biological Process GeneRIF
Set type: genes linked to the term through PubMed papers that mention both

Genes (73):
act-1 ain-1 ain-2 alg-1 alg-2 apr-1 bed-3 brap-2 capg-1 cdc-25.2 cdc-42 cep-1 csr-1 cul-2 daf-16 dlc-1 dnj-1 dop-3 dpl-1 drh-1 eel-1 elli-1 elt-3 emb-4 eri-1
exc-7 fkb-6 glod-4 gsk-3 hcp-4 hrde-1 hsf-1 imp-2 ins-7 ist-1 jmjd-1.2 kin-10 lem-3 let-418 let-7 lin-41 mbl-1 met-2 mir-35 morc-1 mut-16 nid-1 npp-20 pals-22 pash-1
pgp-12 rab-5 rde-4 rsd-6 scc-3 sec-22 sid-1 sid-3 sid-5 skn-1 skr-1 smn-1 sod-3 sta-1 tbc-2 top-2 ubxn-3 unc-103 unc-52 vpr-1 vps-34 wapl-1 wdr-23
